# abnormal utricular macula morphology

Organism: Mus musculus
Source: Mouse Genome Informatics, Mammalian Phenotype annotations of single-gene genotypes

any structural anomaly of the neuroepithelial sensory receptor in the inferolateral wall of the utricle; hair cells of the neuroepithelium support the statoconial membrane and have terminal arborizations of vestibular nerve fibers around their bodies; normally sensitive to linear acceleration in the longitudinal axis of the body and to gravitational influences

Genes whose perturbation gives this phenotype (11):
- Myo15a (myosin XVA): Myo15a<sh2>/Myo15a<sh2>
- Dlx5 (distal-less homeobox 5): Dlx5<tm1Levi>/Dlx5<tm1Levi> PMID:12142028
- Marveld2 (MARVEL (membrane-associating) domain containing 2): Marveld2<tm1.1Sria>/Marveld2<tm1.1Sria> PMID:23979167
- Atf2 (activating transcription factor 2): Atf2<tm1Glm>/Atf2<tm1Glm> PMID:8538792
- Sig (sightless): Sig/Sig
- Hoxa1 (homeobox A1): Hoxa1<tm1Ipc>/Hoxa1<tm1Ipc> PMID:11528388
- Srrm4 (serine/arginine repetitive matrix 4): Srrm4<bv>/Srrm4<bv> PMID:3986619
- Espn (espin): Espn<je>/Espn<je>
- Tbx10 (T-box 10): Tbx10<Dc>/Tbx10<+> PMID:5297683
- Ntrk2 (neurotrophic tyrosine kinase, receptor, type 2): Ntrk2<tm1Bbd>/Ntrk2<tm1Bbd> PMID:7588071
- Ush1g (USH1 protein network component sans): Ush1g<js-seal>/Ush1g<js-seal> PMID:1927362

Further genes annotated to more specific terms (6):
Hmx3, Kcne1, Kcnj10, Kcnq1, Myo6, Slc26a4

Identifier: MP:0004333
Synonyms: abnormal macula utriculi morphology; abnormal utricular spot morphology
Parent terms: is a abnormal utricle morphology
Child terms with annotated genes: utricular macular degeneration (7)
